# vascular leaf primordium adaxial side, shoot system meristem

Organism: Oryza sativa
Source: Plant Cell Marker DataBase
Tissue: shoot system meristem

Markers, experimental evidence (1):
- LOC_Os03g12510: PMID 20495379

Plant Ontology: PO:0004726
